# NOMIFENSINE MALEATE

Organism: Homo sapiens
Source: DGIdb

Targets (5):
- KCNH2 (potassium voltage-gated channel subfamily H member 2): DTC
- SENP1 (SUMO specific peptidase 1): DTC
- SLC6A2 (solute carrier family 6 member 2): inhibitor; ChEMBL
- SLC6A3 (solute carrier family 6 member 3): inhibitor; ChEMBL
- SLC6A4 (solute carrier family 6 member 4): inhibitor; ChEMBL
